# Androgenic alopecia

Organism: Homo sapiens
Source: Enrichr library Jensen DISEASES
Set type: genes associated with a disease
Resource: http://diseases.jensenlab.org/

Genes (10):
SVIL, AR, PPP1R3C, WNT10A, PTGDS, PPP1R3B, HSA-MIR-410-3P, EFNA3, GGN, EDA2R
